# autosomal recessive osteopetrosis 5

Organism: Rattus norvegicus
Source: Alliance of Genome Resources disease annotations
Evidence codes: IEA electronic annotation

An osteopetrosis characterized by autosomal recessive inheritance that has material basis in mutation in the OSTM1 gene on chromosome 6q21.

Associated genes (1):
- Ostm1 (osteoclastogenesis associated transmembrane protein 1): implicated via orthology, IEA based on OSTM1 (Hsa), Ostm1 (Mmu)

Identifier: DOID:0110939
Synonyms: infantile malignant osteopetrosis 3; OPTB5; OSTM1-RELATED CONDITION
Parent terms: is a autosomal recessive disease; is a osteopetrosis
